# manganese tetrakis-(N-ethyl-2 pyridyl) porphyrin

Organism: Homo sapiens
Source: Harmonizome dataset CTD Gene-Chemical Interactions
Set type: chemical
Association: gene-chemical associations by manual literature curation
Measurement: association by literature curation

Genes (7):
G6PD, MYC, RPS6KB1, ACO2, MTOR, EIF4EBP1, SLC2A1

Link: http://ctdbase.org/detail.go?type=chem&acc=C520506
